TMED6 (Homo sapiens): relations recorded in curated interaction databases

TMED6 interacts with ALG9 (IntAct/BioGRID) [PMID 28514442, 33961781]; ATF6B (IntAct/BioGRID) [PMID 28514442, 33961781]; ATP2A3 (IntAct/BioGRID) [PMID 28514442, 33961781]; B4GALNT1 (IntAct/BioGRID) [PMID 28514442, 33961781]; BTN2A2 (IntAct/BioGRID) [PMID 28514442, 33961781]; C1QL1 (IntAct/BioGRID) [PMID 28514442, 33961781]; CANX (IntAct/BioGRID) [PMID 28514442]; CCPG1 (IntAct/BioGRID) [PMID 28514442]; CGRRF1 (IntAct/BioGRID) [PMID 28514442, 33961781]; CNNM1 (IntAct/BioGRID) [PMID 28514442]; CNTNAP3B (IntAct/BioGRID) [PMID 28514442]; DIPK1A (IntAct/BioGRID) [PMID 28514442, 33961781]; DNAJB9 (IntAct/BioGRID) [PMID 28514442, 33961781]; FUT10 (IntAct/BioGRID) [PMID 28514442, 33961781]; GAS6 (IntAct/BioGRID) [PMID 28514442]; GLB1L2 (BioGRID) [PMID 33961781]; HLA-B (BioGRID) [PMID 33961781]; HLA-C (IntAct/BioGRID) [PMID 28514442, 33961781]; HLA-DRB1 (BioGRID) [PMID 33961781]; ITGA2 (IntAct/BioGRID) [PMID 28514442, 33961781]; ITGA6 (IntAct/BioGRID) [PMID 28514442, 33961781]; ITGA7 (IntAct/BioGRID) [PMID 28514442, 33961781]; ITPRIP (IntAct/BioGRID) [PMID 28514442]; KCNJ8 (IntAct/BioGRID) [PMID 28514442, 33961781]; LRP12 (IntAct/BioGRID) [PMID 28514442, 33961781].
TMED6 interacts with NETO2 (IntAct/BioGRID) [PMID 28514442, 33961781]; PLXNB2 (IntAct/BioGRID) [PMID 28514442]; POMT2 (IntAct/BioGRID) [PMID 28514442, 33961781]; SGCB (IntAct/BioGRID) [PMID 28514442, 33961781]; SLC12A2 (IntAct/BioGRID) [PMID 28514442]; SLC35A2 (BioGRID) [PMID 33961781]; SMPD2 (IntAct/BioGRID) [PMID 28514442, 33961781]; ST6GALNAC3 (IntAct/BioGRID) [PMID 28514442]; TMEM132A (IntAct/BioGRID) [PMID 28514442]; TMEM87B (IntAct/BioGRID) [PMID 28514442]; UPK3BL1 (IntAct/BioGRID) [PMID 28514442]; VEZT (IntAct/BioGRID) [PMID 28514442, 33961781]; WLS (IntAct/BioGRID) [PMID 28514442].